Organism: Homo sapiens
Source: miEAA, miRWalk GO mature

microRNAs (61):
hsa-let-7a-5p, hsa-let-7b-5p, hsa-miR-1-3p, hsa-miR-1229-3p, hsa-miR-124-3p, hsa-miR-125b-5p, hsa-miR-128-3p, hsa-miR-130a-3p, hsa-miR-130b-3p, hsa-miR-133a-3p, hsa-miR-133b, hsa-miR-146a-5p, hsa-miR-149-5p, hsa-miR-155-3p, hsa-miR-155-5p, hsa-miR-16-5p, hsa-miR-17-5p, hsa-miR-182-5p, hsa-miR-186-5p, hsa-miR-187-3p, hsa-miR-18a-5p, hsa-miR-191-5p, hsa-miR-192-5p, hsa-miR-193b-3p, hsa-miR-196a-5p,
hsa-miR-199a-5p, hsa-miR-19a-3p, hsa-miR-19b-3p, hsa-miR-200a-3p, hsa-miR-200c-3p, hsa-miR-20a-5p, hsa-miR-21-5p, hsa-miR-215-5p, hsa-miR-221-3p, hsa-miR-222-3p, hsa-miR-224-5p, hsa-miR-23a-3p, hsa-miR-23b-3p, hsa-miR-26a-5p, hsa-miR-27a-3p, hsa-miR-301a-3p, hsa-miR-301b-3p, hsa-miR-30a-5p, hsa-miR-30e-3p, hsa-miR-31-5p, hsa-miR-324-5p, hsa-miR-331-3p, hsa-miR-335-5p, hsa-miR-34a-5p, hsa-miR-378a-3p,
hsa-miR-454-3p, hsa-miR-483-3p, hsa-miR-484, hsa-miR-542-5p, hsa-miR-615-3p, hsa-miR-7-5p, hsa-miR-9-5p, hsa-miR-92a-3p, hsa-miR-92b-3p, hsa-miR-93-3p, hsa-miR-93-5p

microRNA set: GO0042177 negative regulation of protein catabolic process
